# protein activity: decreased

Organism: Candida albicans SC5314
Source: Candida Genome Database phenotype annotations

The enzymatic or other activity of a protein.

Genes whose perturbation gives this phenotype (14):
- AFT2 (Aft2p): null, homozygous diploid, classical genetics, M199 medium buffered at pH4 or pH 8, but not at pH 4 with 50 micromolar bathophenanthroline disulfon PMID:20595261
- CDR1 (ATP-binding cassette multidrug transporter): reduction of function, heterozygous diploid, classical genetics, Cdr1p-W326A and Cdr1p-C193A exhibit moderate and severe defects, respectively, in ATPase activity PMID:16475832
- CHT3 (Cht3p): null, homozygous diploid, classical genetics, severely decreased cellular chitinase activity, indicating that Cht3p is the major chitinase in yeas PMID:16214381
- CSC25 (Ras family guanine nucleotide exchange factor): reduction of function, homozygous diploid, classical genetics PMID:37526476
- DFI1 (Dfi1p): null, homozygous diploid, classical genetics PMID:20384695
- DOA1 (Doa1p): null, homozygous diploid, classical genetics PMID:17379712
- FBA1 (fructose-bisphosphate aldolase): overexpression, homozygous diploid, classical genetics, on YPD at 28 deg C, GLR1 activity reduced by ~3-fold PMID:41905605; null, heterozygous diploid, classical genetics, on YPD at 28 deg C, GLR1 activity reduced by ~3-fold PMID:41905605
- GPX31: null, homozygous diploid, classical genetics, roughly 50% as much glutathione peroxidase activity as WT PMID:24625675
- MCA1 (Ca(2+)-dependent cysteine protease): null, homozygous diploid, classical genetics, treatment with 120?mM acetic acid PMID:19596007
- OCH1 (Och1p): repressible, heterozygous diploid, classical genetics, decreased alpha-1,6-mannosyltransferase activity; decreased phosphomannan PMID:16263704
- PMT2 (dolichyl-phosphate-mannose-protein mannosyltransferase): null, heterozygous diploid, classical genetics PMID:17885949
- VPS11 (tethering complex subunit): null, homozygous diploid, classical genetics PMID:12796286
- VPS34 (phosphatidylinositol 3-kinase): null, homozygous diploid, classical genetics PMID:11223944
- XOG1 (glucan 1,3-beta-glucosidase): null, heterozygous diploid, classical genetics, activity is decreased by 40% of total PMID:9308184; null, homozygous diploid, classical genetics, activity is decreased by 80% of total PMID:9308184
